# RPL37

Organism: Homo sapiens
Source: miEAA, NPInter mature

microRNAs (38):
hsa-miR-324-3p, hsa-miR-30e-3p, hsa-miR-497-3p, hsa-miR-548d-3p, hsa-miR-488-3p, hsa-miR-548c-3p, hsa-miR-548w, hsa-miR-744-3p, hsa-miR-548b-3p, hsa-miR-30b-3p, hsa-miR-30c-1-3p, hsa-miR-137-3p, hsa-miR-548n, hsa-miR-4317, hsa-miR-21-3p, hsa-miR-548j-5p, hsa-miR-30d-3p, hsa-miR-499a-3p, hsa-miR-618, hsa-miR-127-3p, hsa-miR-548a-5p, hsa-miR-190b-5p, hsa-miR-30a-3p, hsa-miR-132-3p, hsa-miR-212-3p,
hsa-miR-589-3p, hsa-miR-548h-5p, hsa-miR-455-3p, hsa-miR-181a-3p, hsa-miR-302b-3p, hsa-miR-548i, hsa-miR-3130-3p, hsa-miR-150-3p, hsa-miR-190a-5p, hsa-miR-559, hsa-miR-302d-3p, hsa-miR-543, hsa-miR-101-3p
